# cholinergic synapse

Organism: Gallus gallus
Source: Gene Ontology annotations
Aspect: cellular component
Evidence codes: IBA biological aspect of ancestor; IEA electronic annotation

A synapse that uses acetylcholine as a neurotransmitter.

Genes annotated directly (1):
- CHRNA7 (cholinergic receptor nicotinic alpha 7 subunit): is active in, IBA

Genes annotated directly: is active in, IEA (8):
CHRM2 CHRNB4 DLGAP4 PLD1 NEFL DLGAP3 CHRNA5 ANO6

Identifier: GO:0098981
Parent terms: is a synapse
